Organism: Mus musculus
Source: Mouse Genome Informatics, Mammalian Phenotype annotations of single-gene genotypes

Genes whose perturbation gives this phenotype (2):
- Fgfr1 (fibroblast growth factor receptor 1): Fgfr1<tm9.1Sor>/Fgfr1<tm9.1Sor> PMID:26341559
- Med23 (mediator complex subunit 23): Med23<snouty>/Med23<snouty> PMID:21305688

Phenotype: second pharyngeal arch hypoplasia
decrease in the number of normal cells in normal arrangement in the second pharyngeal arch, typically resulting in decreased size
Identifier: MP:0013268
Synonyms: hypoplastic second pharyngeal arch; second branchial arch hypoplasia
Parent terms: is a pharyngeal arch hypoplasia; is a small second pharyngeal arch
